GO term: guanylate cyclase activator activity
Species: Danio rerio
Database: Gene Ontology annotations
Description: Binds to and increases the activity of guanylate cyclase.
Identifier: GO:0030250
Parent terms: is a cyclase activator activity; is a guanylate cyclase regulator activity
Child terms with annotated genes: calcium sensitive guanylate cyclase activator activity (4)
Aspect: molecular function
Evidence codes: ISS sequence or structural similarity

Genes annotated directly (2):
- guca1aa (guanylate cyclase activator 1Aa): enables, ISS PMID:15486694
- guca1ab.1 (guanylate cyclase activator 1Ab.1): enables, ISS PMID:15486694

Further genes annotated to more specific terms (2):
- guca1ab.2 (guanylate cyclase activator 1Ab.2)
- phf24 (PHD finger protein 24)
